Organism: Homo sapiens
Source: Enrichr library CCLE Proteomics 2020
Set type: proteins with high abundance in a cell line or tissue by mass spectrometry
Resource: https://portals.broadinstitute.org/ccle

Genes (517):
SLC26A11, MRM2, NDUFB8, TOM1, TADA3, MICOS13, VMA12, CIRSR, FKBP9, NME4, OAS1, INTS13, ZNF747, RAB32, LMBR1, SLC38A12, TIMM22, TXN2, QPCT, NCAM1, GPR180, POMT2, GCC2, SLC4A7, SGSM2,
MLST8, D2HGDH, MESD, RAB24, GALNT2, SFXN1, STAC, MIMS2, GGT7, MREG, MLIP, AGA, MKRN3, KCTD5, ETS2, NDEL1, HSPBAP1, GID8, DNAJB2, CLN8, CCDC88A, SUPT6H, LAMA2, ATP7A, STX7,
TRIM63, MYO5A, FKBP7, NDUFB2, ATP6V0C, WDR12, RBMS3, CCDC43, MLPH, SARM1, DDB2, PLEKHO2, ATP6V1F, PRR11, CLCN4, POLR1F, SREBF2, SLC2A10, AASS, ETS1, ZCCHC17, NOL4L, MORF4L1, APH1B, CREB3L2,
NAV2, LARGE1, CTNNBL1, SCARB1, HNRNPH1, GREB1L, ARFGEF2, AGAP3, MITF, OLFM2, TTLL4, PRELID1, IDH3B, TIMP2, MRFAP1, MDM2, SELENON, FBXO22, IFI16, NEU1, KRABD3, PGS1, ATOX1, BAIAP2L2, ASPNAT,
FDX1, ASXL2, AMMECR1L, STK31, P3H1, CYP27A1, CDK2AP1, ZNF316, PIR, POFUT1, MYO10, CNTNAP2, SNX21, CMC1, TMED4, GMPR, SGCD, DNER, DUSP19, MKLN1, GPATCH11, TRAF5, CTSF, ABHD10, TM7SF3,
ATP6AP1, KIT, CENPF, TBC1D20, ZGPAT, COX17, ARID1B, GK, CNP, ESF1, SDHC, MYH7B, HDGFL3, VMA22, EDEM2, SOX10, TNFAIP3, PLP1, LSM11, PEDS1, ATG13, PSPC1, NDUFV3, RERE, SUCLG1,
PRKCQ, CCNE1, ENG, ZNF689, NDUFA11, YWHAG, QKI, MINDY3, MUL1, STXBP1, TBC1D16, METTL9, CHCHD4, TMED3, AKAP4, STARD3NL, GPATCH1, ZNF362, PINX1, CD320, ST3GAL6, BCAN, NT5DC2, WBP11, RPRD1B,
GOLGA8Q, CNPY4, BCAP29, PRKRIP1, ZNF564, RMND5A, GRAMD4, GPAT4, TEX9, SCG3, COX19, NBL1, ATP6V0A2, PHF14, CYB561A3, KDM5A, CRYAB, WDR91, DONSON, NDUFS1, ZMYND8, NOP16, FKBP11, GZF1, CCDC51,
FOXK1, SLU7, SGCE, FKBP14, SLC1A4, SAMM50, SLC12A9, KBTBD6, TRAK1, ATP6V1A, POLR2K, CERS1, TTYH3, OSTM1, MORC3, SDF4, KCTD2, PRKCD, TGDS, TOLLIP, CLCN7, ST3GAL4, GNPTG, SLC25A13, NPM1,
CDK2, NABP1, PGAP1, RAP1GAP, NAV1, BACE2, HEXA, AMDHD1, PPTC7, MMADHC, LYST, PLAT, STX6, SFT2D2, EEF2KMT, HADHA, AZI2, TMX4, CA14, TMEM184B, ECM1, MFF, ZNF616, FAH, TMEM164,
TANC1, CHD6, USP36, GALNT14, AFAP1L1, TACC1, MCC, ATM, IGF2R, MAP3K11, SLC3A1, WDFY1, TUBGCP6, NRP2, MLH1, PGM1, DCLRE1C, PLTP, NDUFS3, GBA1, RFLNB, HMBOX1, POLDIP2, BCL2L13, OCA2,
ITPRIP, SNAP25, GPX7, WDR81, GASK1B, XDH, AP3S2, UGT2B11, RCAN3, CLCN2, RBMS1, MCAM, PCK1, SHCBP1, IDH3G, C19orf12, ETV6, NOL4, SLC6A14, PMEL, MYOC, NDUFV2, RAB6B, OSBPL1A, NDUFB9,
CAPRIN2, GPM6B, ANKRD40, FRMPD1, PSEN2, MT-ND5, KLHL7, PRKCE, SNX8, ITGA7, GID4, SLC23A2, SKIC8, POLR1A, NDUFB5, CAPN13, ATP6V1G1, ZNF593, TBC1D7, RNF130, PTPN9, NDUFA8, DPF1, RMDN2, COX11,
PML, KIAA1191, GSN, SNRK, GREB1, QPRT, IDH3A, SPART, FMN1, TMEM268, NGRN, M6PR, ACOT8, MAP3K10, SLC39A3, TMEM97, LAMP2, ACSS1, NOTCH2NLA, RIPOR1, EPDR1, CHCHD3, XTBD1, MLLT3, ITPKB,
ANKRD13C, TIGAR, TMEM201, ROMO1, TFE3, NEFL, LEPROTL1, ZSCAN25, ATP6V0D1, LMAN2, CANX, SUMF2, PLEKHG5, TEX264, BRSK2, SDHAF3, DLAT, PRKD3, SP110, AKR1B1, MED15, DCPS, ATP6V1H, CLTB, IKBIP,
DCT, GLA, CIT, STIMATE-MUSTN1, GIT1, NDUFV1, TM2D1, MTR, GPR143, RAE1, CC2D1B, SLC19A2, MYH15, OXCT1, HEXB, POLR3F, MTX2, KLHL25, RNF114, MAPK11, ZFYVE26, TIMM8B, FAHD2A, PRCP, RANBP10,
CENPE, HIBADH, RAB38, ZFYVE16, SMS, USP51, RENBP, PIP4P2, NDUFB10, SLC35H1, GJB1, BBS7, TMEM87B, PDHX, ZNF92, TACO1, TPCN2, RNF168, SCPEP1, VAT1, NDUFB3, S100B, SRRT, PALB2, SLC25A19,
CENPO, ATP6V1B2, CBX4, ZNF326, THEMIS2, MLX, ARMCX1, TRAK2, SLC25A30, TTLL5, SNCA, MAFF, SGSM1, ZNF419, FAHD2B, BNIP2, SLC7A6OS, MLANA, LMLN, FARP2, TRPM6, MDFIC, LPIN3, CDS2, FOXK2,
SASH1, KIZ, CALU, NKAP, GM2A, EMP3, NPR2, TRIM39, SLC38A7, PLD6, WASHC2A, BDH2, TEAD1, LSM10, GPNMB, MTMR9, NET1, RNF145, LZTS1, TYR, ATP6V0A1, ASAH1, MT-ND4, MPV17, GNPTAB,
DDB1, POLR3G, HMG20A, SNX30, ZDHHC4, ACP5, UQCC1, PYCARD, STARD7, WDR26, TMEM230, CYCS, IMMT, PLXNC1, NDUFS6, TMEM161B, NDUFB11, OXLD1, TIMM10B, NARS2, PTPN1, PAPLN, PLOD3, TTC28, ATRAID,
UQCC2, CHSY1, IGSF10, RAP1GAP2, ELOVL2, SLC9A6, MIGA1, RUNX3, EPS15, PLCG1, ZEB2, RAB27A, NDUFAF5, MRGBP, CTSA, MBLAC2, ABCD1

Gene list: SKMEL3 SKIN TenPx04
